Organism: Mus musculus
Source: miEAA, GO Annotations indirect mature

microRNAs (37):
mmu-miR-124-5p, mmu-miR-126a-5p, mmu-miR-136-5p, mmu-miR-137-3p, mmu-miR-15a-5p, mmu-miR-181a-5p, mmu-miR-1933-3p, mmu-miR-21a-5p, mmu-miR-27a-5p, mmu-miR-297a-5p, mmu-miR-297b-5p, mmu-miR-297c-5p, mmu-miR-29a-3p, mmu-miR-29b-3p, mmu-miR-29c-3p, mmu-miR-3097-3p, mmu-miR-30e-5p, mmu-miR-329-3p, mmu-miR-337-3p, mmu-miR-338-3p, mmu-miR-362-3p, mmu-miR-425-5p, mmu-miR-434-3p, mmu-miR-466f-3p, mmu-miR-466i-3p,
mmu-miR-466m-3p, mmu-miR-466n-3p, mmu-miR-466o-3p, mmu-miR-466q, mmu-miR-5119, mmu-miR-5126, mmu-miR-541-5p, mmu-miR-590-5p, mmu-miR-654-3p, mmu-miR-675-3p, mmu-miR-717, mmu-miR-767

microRNA set: RNA phosphodiester bond hydrolysis, endonucleolytic (GO:0090502)
